20077526-TableS7
Homo sapiens, Harmonizome dataset GeneSigDB Published Gene Signatures

Study: PMID:20077526
Link: http://genesigdb.org/genesigdb/signaturedetail.jsp?signatureId=20077526-TableS7
Set type: PubMedID
Association: gene-PubMedID associations by PubMedID of publication reporting gene signature
Measurement: association by data aggregation

Genes (79):
ACSM3, AKAP17A, AP1S2, ARHGEF19, ATP5IF1, ATP6V1C1, ATP8B3, BMAL1, CA2, CCN3, CD24P4, CDC42EP4, CHD7, COL6A1, COL6A3, CTHRC1, DCLK1, DKK1, DSC2, DUS4L, FOXO1, GCHFR, GEMIN8, GGH, GLIS3,
GRHL2, HOXB8, ITPR1, JADE1, KCTD15, LAMA5, LYN, MAP4K4, MARCKS, MBD2, MECOM, MID1, MITF, MSX1, NFE2L3, OSR2, OVOL1, PCGF2, PDGFC, PEG10, PRKX, RAB2A, RAB38, RBMS1, RPS6KA2,
SAV1, SDCBP, SEC24A, SEMA3A, SERPINE1, SHROOM3, SIN3A, SLC16A14, SLC16A6, SLC2A3, SLC30A1, SLC39A4, SMARCA2, SPATA20, STXBP6, SYBU, SYK, TBC1D31, TBL1XR1, TEAD3, THBS1, TLE1, TRAPPC2, TSFM, UPP1,
UQCRB, VDR, VIRMA, WDR33
